Organism: Homo sapiens
Source: Enrichr library GO Biological Process 2026
Set type: genes annotated to a Gene Ontology biological process
Resource: http://www.geneontology.org/

Genes (101):
- PDCL3 (phosducin like 3)
- WDFY2 (WD repeat and FYVE domain containing 2)
- IRGM (immunity related GTPase M)
- CDK5RAP3 (CDK5 regulatory subunit associated protein 3)
- RALBP1 (ralA binding protein 1)
- CIB1 (calcium and integrin binding 1)
- BRAT1 (BRCA1 associated ATM activator 1)
- ITLN1 (intelectin 1)
- LYN (LYN proto-oncogene, Src family tyrosine kinase)
- CLIP3 (CAP-Gly domain containing linker protein 3)
- INSM1 (INSM transcriptional repressor 1)
- MOB1B (MOB kinase activator 1B)
- ECT2 (epithelial cell transforming 2)
- FAXDC2 (fatty acid hydroxylase domain containing 2)
- FLT4 (fms related receptor tyrosine kinase 4)
- SESN2 (sestrin 2)
- NSD1 (nuclear receptor binding SET domain protein 1)
- STAT2 (signal transducer and activator of transcription 2)
- SEMA4D (semaphorin 4D)
- PTPN13 (protein tyrosine phosphatase non-receptor type 13)
- TBX1 (T-box transcription factor 1)
- HDAC3 (histone deacetylase 3)
- THPO (thrombopoietin)
- VEGFA (vascular endothelial growth factor A)
- FBLN1 (fibulin 1)
- CORO1C (coronin 1C)
- PHIP (PHIP subunit of CUL4-Ring ligase complex)
- PPP1R15B (protein phosphatase 1 regulatory subunit 15B)
- ITGB2 (integrin subunit beta 2)
- RARRES2 (retinoic acid receptor responder 2)
- FN1 (fibronectin 1)
- PIN1 (peptidylprolyl cis/trans isomerase, NIMA-interacting 1)
- FGF19 (fibroblast growth factor 19)
- PLXNB2 (plexin B2)
- AKTIP (AKT interacting protein)
- PROM2 (prominin 2)
- FAM20A (FAM20A golgi associated secretory pathway pseudokinase)
- KDR (kinase insert domain receptor)
- PELI2 (pellino E3 ubiquitin protein ligase family member 2)
- KDM4D (lysine demethylase 4D)
- ODAM (odontogenic, ameloblast associated)
- EGFR (epidermal growth factor receptor)
- FBH1 (F-box DNA helicase 1)
- CSF1R (colony stimulating factor 1 receptor)
- EPHA7 (EPH receptor A7)
- PRKDC (protein kinase, DNA-activated, catalytic subunit)
- ZBED3 (zinc finger BED-type containing 3)
- IFT54 (intraflagellar transport 54)
- FIRRM (FIGNL1 interacting regulator of recombination and mitosis)
- FGR (FGR proto-oncogene, Src family tyrosine kinase)
- RSPO1 (R-spondin 1)
- NOP53 (NOP53 ribosome biogenesis factor)
- PAQR3 (progestin and adipoQ receptor family member 3)
- SMG8 (SMG8 nonsense mediated mRNA decay factor)
- NHERF1 (NHERF family PDZ scaffold protein 1)
- RASGRP1 (RAS guanyl releasing protein 1)
- GAS6 (growth arrest specific 6)
- CAMKK2 (calcium/calmodulin dependent protein kinase kinase 2)
- MMP9 (matrix metallopeptidase 9)
- STK4 (serine/threonine kinase 4)
- ZC3H12A (zinc finger CCCH-type containing 12A)
- MUSK (muscle associated receptor tyrosine kinase)
- PPIA (peptidylprolyl isomerase A)
- BMP4 (bone morphogenetic protein 4)
- ZNF268 (zinc finger protein 268)
- NIBAN1 (niban apoptosis regulator 1)
- TMIGD1 (transmembrane and immunoglobulin domain containing 1)
- GPER1 (G protein-coupled estrogen receptor 1)
- ERBB4 (erb-b2 receptor tyrosine kinase 4)
- CDKN1A (cyclin dependent kinase inhibitor 1A)
- ACVR2A (activin A receptor type 2A)
- RACK1 (receptor for activated C kinase 1)
- TSPYL2 (TSPY like 2)
- NDUFS4 (NADH:ubiquinone oxidoreductase subunit S4)
- RAC1 (Rac family small GTPase 1)
- IGFBP3 (insulin like growth factor binding protein 3)
- BMP2 (bone morphogenetic protein 2)
- FER (FER tyrosine kinase)
- CARD14 (caspase recruitment domain family member 14)
- TARDBP (TAR DNA binding protein)
- NPTN (neuroplastin)
- ARRB1 (arrestin beta 1)
- MYDGF (myeloid derived growth factor)
- MT3 (metallothionein 3)
- C9orf72 (C9orf72-SMCR8 complex subunit)
- CHP1 (calcineurin like EF-hand protein 1)
- SIRT1 (sirtuin 1)
- IL34 (interleukin 34)
- CADM4 (cell adhesion molecule 4)
- HSPB1 (heat shock protein family B (small) member 1)
- KLHL31 (kelch like family member 31)
- ATG14 (autophagy related 14)
- LIMCH1 (LIM and calponin homology domains 1)
- PRR5L (proline rich 5 like)
- C3 (complement C3)
- IBTK (inhibitor of Bruton tyrosine kinase)
- PLAUR (plasminogen activator, urokinase receptor)
- FKBP8 (FKBP prolyl isomerase 8)
- XBP1 (X-box binding protein 1)
- CACTIN (cactin, spliceosome C complex subunit)
- SLIT2 (slit guidance ligand 2)

Gene list: Regulation of Protein Phosphorylation (GO:0001932)
